Organism: Drosophila melanogaster
Source: FlyBase gene groups

Members (1):
- PMP34 (Peroxisomal Membrane Protein 34)

Gene group: Slc25 family of peroxisomal transporters (SLC25-P)
Identifier: FBgg0001960
Parent terms: subgroup of Slc25 family of mitochondrial and peroxisomal transporters (SLC25-MP)
